# B0310.2 (C2H2-type domain-containing protein;Putative zinc finger protein B0310.2)

Organism: Caenorhabditis elegans
Source: GTRD 18.06
Method: at least one ChIP-seq meta-cluster of the factor in the promoter, -1000 to +100 bp from the transcription start site

Bound genes (20):
- C04A11.t1 (tRNA-Leu)
- C51F7.3 (ncRNA)
- C51F7.4 (ncRNA)
- F36H1.17 (ncRNA)
- F44E5.4 (Heat shock protein 70)
- F44E5.5 (Heat shock protein 70)
- F52D10.12 (ncRNA)
- F52D10.7 (ncRNA)
- ftt-2 (14-3-3 domain-containing protein;14-3-3-like protein 2)
- his-31 (Histone H4)
- his-32 (Histone H3)
- K12H4.5 (uncharacterized protein)
- mir-51 (ncRNA)
- spcs-3 (Signal peptidase complex subunit 3)
- sre-23 (Serpentine Receptor, class E (Epsilon))
- T06C12.16 (ncRNA)
- W03C9.9 (ncRNA)
- ZK265.10 (ncRNA)
- ZK994.7 (ncRNA)
- ZK994.t2 (tRNA-Lys)
